Intestinal atresia
Homo sapiens, Human Phenotype Ontology gene annotations

An abnormal closure, or atresia of the tubular structure of the intestine.

Identifier: HP:0011100
Parent terms: is a Abnormal intestine morphology; is a Gastrointestinal atresia
Child terms with annotated genes: Duodenal atresia (47); Jejunal atresia (10); Colonic atresia (4); Ileal atresia (5); Rectal atresia (4)

Genes with this phenotype in their diseases (10):
- PI4KA (phosphatidylinositol 4-kinase alpha): Combined immunodeficiency-multiple intestinal atresia (ORPHA:436252, very frequent); Gastrointestinal Defects and Immunodeficiency Syndrome 2 (OMIM:619708, 5/13)
- SIN3A (SIN3 transcription regulator family member A): 15q24 microdeletion syndrome (ORPHA:94065, occasional)
- ZNF699 (zinc finger protein 699): DEGCAGS syndrome (OMIM:619488, 4/13)
- CHRM3 (cholinergic receptor muscarinic 3): Prune belly syndrome (ORPHA:2970, occasional)
- ITGB4 (integrin subunit beta 4): Junctional epidermolysis bullosa with pyloric atresia (ORPHA:79403, very frequent)
- SON (SON DNA and RNA binding protein): ZTTK syndrome (OMIM:617140, 1/1)
- CLMP (CXADR like cell adhesion molecule): congenital short bowel syndrome, autosomal recessive (OMIM:615237, 1/1)
- ITGA6 (integrin subunit alpha 6): Junctional epidermolysis bullosa with pyloric atresia (ORPHA:79403, very frequent)
- TTC7A (tetratricopeptide repeat domain 7A): gastrointestinal defects and immunodeficiency syndrome 1 (OMIM:243150, 20/27); Combined immunodeficiency-multiple intestinal atresia (ORPHA:436252, very frequent)
- SPINK5 (serine peptidase inhibitor Kazal type 5): Netherton syndrome (OMIM:256500, very rare)

Further genes annotated to more specific terms (60):
- RFX6 (regulatory factor X6)
- BUB1B (BUB1 mitotic checkpoint serine/threonine kinase B)
- FOXF1 (forkhead box F1)
- CENPF (centromere protein F)
- RAD51C (RAD51 paralog C)
- DISP1 (dispatched RND transporter family member 1)
- FBN2 (fibrillin 2)
- FREM2 (FRAS1 related extracellular matrix 2)
- PORCN (porcupine O-acyltransferase)
- TRIP13 (thyroid hormone receptor interactor 13)
- PIGN (phosphatidylinositol glycan anchor biosynthesis class N)
- CRIPTO (cripto, EGF-CFC family member)
- FAAP100 (FA core complex associated protein 100)
- TGIF1 (TGFB induced factor homeobox 1)
- TCTN3 (tectonic family member 3)
- STAG2 (STAG2 cohesin complex component)
- FANCB (FA complementation group B)
- SIX3 (SIX homeobox 3)
- CDON (cell adhesion associated, oncogene regulated)
- FOXH1 (forkhead box H1)
- CAMK2A (calcium/calmodulin dependent protein kinase II alpha)
- FGF8 (fibroblast growth factor 8)
- CEP57 (centrosomal protein 57)
- KDM3B (lysine demethylase 3B)
- FGFR1 (fibroblast growth factor receptor 1)
- FANCF (FA complementation group F)
- GAS1 (growth arrest specific 1)
- NODAL (nodal growth differentiation factor)
- BUB3 (BUB3 mitotic checkpoint protein)
- DIS3L2 (DIS3 like 3'-5' exoribonuclease 2)
- FRYL (FRY like transcription coactivator)
- CFAP45 (cilia and flagella associated protein 45)
- PPP1R12A (protein phosphatase 1 regulatory subunit 12A)
- MIR17HG (miR-17-92a-1 cluster host gene)
- GMPPB (GDP-mannose pyrophosphorylase B)
- WBP11 (WW domain binding protein 11)
- DYRK1A (dual specificity tyrosine phosphorylation regulated kinase 1A)
- FLI1 (Fli-1 proto-oncogene, ETS transcription factor)
- RERE (arginine-glutamic acid dipeptide repeats)
- CHD7 (chromodomain helicase DNA binding protein 7)
- ZIC3 (Zic family zinc finger 3)
- AP1S1 (adaptor related protein complex 1 subunit sigma 1)
- GLI2 (GLI family zinc finger 2)
- MYH11 (myosin heavy chain 11)
- RTTN (rotatin)
- SLC25A12 (solute carrier family 25 member 12)
- SALL1 (spalt like transcription factor 1)
- COX7B (cytochrome c oxidase subunit 7B)
- PTCH1 (patched 1)
- BUB1 (BUB1 mitotic checkpoint serine/threonine kinase)
- SUFU (SUFU negative regulator of hedgehog signaling)
- NDUFB11 (NADH:ubiquinone oxidoreductase subunit B11)
- FBXO22 (F-box protein 22)
- DLL1 (delta like canonical Notch ligand 1)
- RFWD3 (ring finger and WD repeat domain 3)
- SHH (sonic hedgehog signaling molecule)
- HCCS (holocytochrome c synthase)
- FANCI (FA complementation group I)
- ZIC2 (Zic family zinc finger 2)
- MYCN (MYCN proto-oncogene, bHLH transcription factor)
